microRNA: hsa-miR-450b-5p
Species: Homo sapiens
Database: ENCORI (starBase), predicted sites supported by Argonaute CLIP-seq

Targets (1632):
AAGAB, AAK1, AASDHPPT, ABAT, ABCA1, ABCE1, ABHD10, ABI3BP, ABLIM1, AC005520.1, AC008695.1, AC010132.3, AC013477.1, AC064824.1, AC068547.1, AC104472.3, AC116366.1, AC132217.2, ACADM, ACAP2, ACKR3, ACOT7, ACSL1, ACSL4, ACTB,
ACTN1, ACTR1A, ACVR1, ACVR1B, ACVR2B, ADAM10, ADAM17, ADAM19, ADAM23, ADAM9, ADAMTS1, ADCY9, ADD1, ADD3, ADGRF5, ADIPOR1, ADNP, ADSS2, AEBP1, AEBP2, AFF1, AGFG1, AGO1, AGO3, AGO4,
AGPAT4, AGPAT5, AHNAK, AHR, AIDA, AKAP1, AKAP10, AKAP13, AKIRIN1, AKR1B1, AL096711.2, AL135905.2, AL160269.1, AL391628.1, ALDH3A2, ALDH3B2, ALDH5A1, ALKBH5, AMIGO2, AMMECR1, AMPH, ANAPC13, ANK2, ANKIB1, ANKRD1,
ANKRD12, ANKRD46, ANKRD50, ANKRD52, ANP32E, ANTXR1, ANTXR2, AP001931.2, AP2B1, AP5B1, APC, APIP, APOD, APPBP2, APPL1, AQP4, AR, ARCN1, ARF4, ARF6, ARFGEF1, ARFGEF3, ARHGAP28, ARHGAP5, ARHGEF2,
ARID1A, ARID2, ARID4B, ARK2C, ARK2N, ARL1, ARL5A, ARL5B, ARL6IP1, ARL6IP5, ARL6IP6, ARMC8, ARMCX3, ARMCX5-GPRASP2, ARNT, ARPC2, ARPC5, ARPP19, ARRDC3, ARRDC4, ASAP1, ASB1, ASH1L, ASPH, ASPRV1,
ASS1, ATE1, ATF2, ATF3, ATG3, ATL3, ATP11B, ATP11C, ATP13A3, ATP1B1, ATP2A2, ATP2B2, ATP6V0A2, ATP6V0E1, ATP6V1A, ATP8A1, ATP8B1, ATP8B2, ATP9A, ATRX, ATXN1, ATXN10, ATXN7, ATXN7L1, ATXN7L3,
AUTS2, AZIN1, B4GALT1, B4GALT5, B4GALT6, BAALC, BACH1, BACH2, BAHCC1, BAMBI, BBX, BCAT1, BCL10, BCL2, BCL6, BCL7A, BCL9L, BCLAF1, BET1L, BHLHE41, BICD2, BICRAL, BKGD, BLOC1S2, BLOC1S4,
BLOC1S5-TXNDC5, BLOC1S6, BMAL1, BMI1, BMP2, BMP4, BMP6, BMPR2, BNIP2, BOD1L1, BPNT2, BPTF, BRCA2, BRD1, BRF2, BRI3, BRI3BP, BRWD1, BRWD3, BSDC1, BTBD3, BTG2, BTG3, BTLA, BZW1,
C12orf76, C19orf12, C1orf174, C21orf91, C2CD5, C5orf15, C6orf120, C7orf25, CA2, CAB39, CACNA2D1, CACNB4, CADM2, CALM1, CALM2, CALM3, CALU, CAMK1D, CAMK2A, CAMK2N1, CAMK4, CAMKK2, CAMSAP2, CAND1, CANX,
CAPRIN1, CAPZA2, CARD8, CARHSP1, CASZ1, CAT, CAV1, CAV2, CBR4, CBX3, CBX4, CBX6, CCDC170, CCDC43, CCDC47, CCDC71L, CCDC91, CCDC93, CCL20, CCNC, CCND2, CCNF, CCNJ, CCNT2, CCP110,
CCSER2, CCT2, CCT6A, CD164, CD2AP, CD44, CD46, CD69, CD93, CDC25A, CDC42EP3, CDC42SE2, CDH13, CDH2, CDK12, CDK19, CDK6, CDKN2B, CDYL2, CEBPA, CELF1, CENPF, CENPK, CEP20, CEP350,
CEP78, CEP85, CEP95, CERK, CERS6, CFAP97, CFL2, CGGBP1, CHD6, CHD9, CHEK1, CHERP, CHGB, CHIC1, CHLSN, CHML, CHMP1B, CHMP2B, CHMP3, CHMP4B, CHP1, CHRM2, CHSY1, CIC, CILP,
CISD1, CLASP1, CLCN3, CLCN4, CLCN5, CLDN11, CLDN12, CLINT1, CLIP4, CLOCK, CMAS, CMIP, CMTM3, CMTM4, CMTM6, CMTM8, CNBP, CNEP1R1, CNIH1, CNKSR2, CNN3, CNOT1, CNOT6, CNOT6L, CNOT7,
CNTN1, CNTNAP1, COG3, COL12A1, COL2A1, COL6A3, COMMD6, COMMD7, COMT, COPG1, COPS2, COPS3, COQ8A, CPEB2, CPEB4, CPNE8, CPS1, CPSF2, CREBL2, CREBZF, CREG1, CROT, CRTAP, CRY2, CS,
CSDE1, CSGALNACT2, CSNK1G3, CSTF2T, CTBP2, CTCF, CTDSPL, CTNNA1, CTNND1, CTTNBP2NL, CUL4A, CUL4B, CXCL12, CYB5R1, CYP20A1, CYTH3, DAB2, DAZAP2, DBN1, DCAF13, DCAF6, DCAF7, DCBLD1, DCBLD2, DCK,
DCP1A, DCP2, DCUN1D1, DDB1, DDX21, DDX24, DDX5, DEGS1, DEMA1, DENND11, DENR, DERL1, DFFB, DHCR24, DHX30, DIAPH1, DIPK2A, DKK3, DLC1, DLG3, DLG5, DLX2, DNAJB6, DNAJC13, DNMBP,
DOCK11, DOCK3, DOCK4, DSE, DSEL, DST, DSTN, DSTYK, DTL, DTX3L, DUS1L, DUSP10, DUSP14, DUSP22, DUSP5, DUSP7, DVL3, E2F3, E2F7, ECT2, EDEM1, EDEM3, EDF1, EDIL3, EEA1,
EEF1AKMT2, EEF2K, EFHD1, EFNB2, EFR3A, EGFR, EID2B, EIF2A, EIF2AK1, EIF4E3, EIF4G2, EIF5, EIF6, ELF1, ELF4, ELK3, ELK4, ELL2, ELMOD1, ELOVL4, EMILIN2, EMP1, EMX2, ENAH, ENC1,
ENDOD1, ENOX2, ENPP5, ENSA, EP300, EPAS1, EPB41L4B, EPC2, ERBIN, ERGIC2, ERI1, ERMN, ERN1, ERRFI1, ESAM, ESR1, ESRRG, ETF1, ETS1, ETS2, ETV6, EXOC5, EXOC7, EXOSC3, EZH2,
EZR, F2R, F3, FAF1, FAM107B, FAM120A, FAM135A, FAM168B, FAM234B, FAM43A, FAM91A1, FANCA, FANCI, FAR1, FASTKD5, FAT3, FBLN5, FBN2, FBXL12, FBXL17, FBXL4, FBXL5, FBXO21, FBXO30, FBXO32,
FBXW7, FCHO2, FDFT1, FGF12, FGFBP3, FGFR1, FGFR3, FHIP2A, FHL1, FKBP15, FKBP1A, FLNB, FLRT2, FLRT3, FMN2, FMNL1, FN1, FNBP1L, FNDC3B, FNIP2, FOXA1, FOXC1, FOXG1, FOXJ3, FOXK2,
FOXN3, FOXO1, FOXO3, FOXP1, FOXP2, FRAT2, FRS2, FRYL, FST, FTL, FURIN, FUT9, FYCO1, FYTTD1, G3BP2, GABPA, GAD2, GALNT10, GALNT3, GAS7, GASK1B, GATA3, GATAD2A, GATM, GDI1,
GDI2, GFM1, GID4, GLCCI1, GLCE, GLI2, GLIPR1, GLRX5, GLYR1, GNAI1, GNAI3, GNAQ, GNB1, GNL3L, GNS, GOLGA4, GOLGB1, GOLM2, GON4L, GOPC, GPAM, GPATCH8, GPD2, GPM6A, GPR107,
GPRASP3, GPRC5B, GPRIN3, GPX4, GPX7, GRB10, GRB2, GRIA3, GRIK2, GSK3B, GSN, GSPT1, GTF2H1, GTPBP3, GUCY1A2, H3-3B, HACE1, HADHB, HAPSTR1, HAT1, HBS1L, HDAC7, HDGF, HECA, HEG1,
HELZ, HERC3, HES2, HGSNAT, HIC2, HIPK1, HIPK2, HIPK3, HMG20A, HMGA2, HMGCS1, HMGXB4, HMMR, HNRNPA1, HNRNPA2B1, HNRNPA3, HNRNPF, HNRNPK, HOOK1, HOOK3, HOXA10, HOXC11, HOXD11, HPSE, HS3ST2,
HS6ST2, HS6ST3, HSD17B4, HSDL1, HSP90AA1, HSPA12A, HSPA2, HSPB8, ICE1, ICE2, ICMT, IDH1, IDH3A, IDI1, IFI35, IGF1, IGF1R, IGF2, IGF2BP1, IGFBP5, IGSF3, IL13RA1, ILRUN, IMP4, ING1,
INO80D, INPP5A, INSR, IPCEF1, IPO5, IQSEC1, IREB2, IRF2, IRF2BPL, IRS2, ITGA4, ITGA5, ITGA6, ITGAV, ITGB1, ITPKB, ITPRIPL2, ITSN2, IVNS1ABP, JADE1, JADE2, JAGN1, JCAD, JKAMP, JMJD1C,
JMY, JOSD1, KCND3, KCNK1, KCNN3, KCNQ5, KCNS2, KCTD1, KCTD10, KCTD12, KCTD15, KCTD20, KDELR2, KDM1B, KDM2A, KDM5A, KHDRBS3, KIAA0319L, KIAA0408, KIAA1143, KIAA1217, KIAA1328, KIAA1549L, KIDINS220, KIF1B,
KIF1C, KIF21A, KIF3A, KIT, KITLG, KLF13, KLF3, KLF5, KLF7, KLF9, KLHL21, KLHL23, KLHL24, KLHL28, KLHL5, KMT2A, KMT2C, KMT2D, KMT2E, KMT5B, KPNA1, KPNA5, KPNA6, KPNB1, LACTB2,
LAMC1, LAMP2, LANCL1, LARP1, LARP4, LASP1, LATS1, LBR, LCOR, LDLR, LDLRAD4, LEPROT, LEPROTL1, LHX8, LIMCH1, LIN28B, LIN7C, LIPA, LITAF, LMAN1, LMBRD2, LMNB1, LMTK2, LNPEP, LONRF1,
LONRF2, LOXL1, LPAR3, LPGAT1, LPIN2, LPP, LRATD2, LRP10, LRP12, LRP1B, LRRC19, LRRC58, LRRC59, LRRC61, LRRFIP1, LRRN1, LUC7L, LUM, LYPLA1, LYRM1, LYRM7, MACF1, MAFG, MAGED1, MAGT1,
MAK16, MAN1A1, MAP1B, MAP2, MAP3K1, MAP3K2, MAP3K7, MAP4K5, MAP7, MAPK14, MAPK6, MAPRE1, MARCHF5, MARCKSL1, MARK1, MARK3, MAST4, MAT2B, MATR3, MBD1, MBLAC2, MBNL1, MBNL3, MBP, MBTD1,
MCC, MCFD2, MCU, MDM2, MED13L, MED24, MED26, MED29, MEF2A, MEF2C, MEF2D, MEPCE, METRNL, METTL16, MEX3A, MEX3B, MFF, MGAT4A, MGLL, MIA3, MIB1, MID1, MID1IP1, MIER1, MIMS2,
MINPP1, MISP3, MKI67, MKRN2, MMACHC, MMP16, MMRN2, MNT, MON2, MRAS, MRI1, MRPL19, MRPL35, MRPL42, MRPL44, MSL2, MSL3, MSN, MTARC1, MTCH2, MTDH, MTERF1, MTHFD2, MTMR2, MTMR9,
MTPN, MTR, MTRR, MTURN, MXD4, MYBL1, MYLIP, MYO10, MYRF, N4BP2, NAA30, NAGA, NAP1L1, NAT14, NAV2, NAV3, NCAM2, NCBP1, NCBP2, NCKAP5, NCOA2, NCOA3, NCOA4, NCR3LG1, NDFIP1,
NDFIP2, NDRG3, NDRG4, NDST1, NDUFA10, NEBL, NECAP2, NEDD4, NEFL, NELL2, NENF, NES, NETO2, NEXMIF, NF1, NFAT5, NFE2L2, NFE2L3, NFIA, NFIB, NFKB1, NHLRC3, NIBAN1, NID2, NIP7,
NKTR, NKX3-1, NNT, NOL4L, NOTCH2, NOVA1, NPAT, NR1D2, NR2C2, NR2F2, NR3C1, NR5A2, NRCAM, NRDE2, NRIP1, NRP2, NRXN1, NRXN3, NSD2, NSG1, NSUN4, NT5C3A, NT5E, NTN4, NUFIP2,
NUP160, NUP43, NUTF2, NXT2, OAF, OAS3, OCRL, OGA, ONECUT2, OSBPL9, OSTM1, OTUD3, OTUD4, OTULIN, PABIR2, PABPC1, PABPC3, PABPC4, PAFAH1B1, PAIP1, PAK4, PALM2AKAP2, PAM, PANK3, PAQR9,
PARP4, PATZ1, PBRM1, PBX3, PBXIP1, PCBP2, PCDH17, PCDH7, PCDH8, PCDH9, PCDHB14, PCDHGA1, PCDHGA10, PCDHGA11, PCDHGA12, PCDHGA2, PCDHGA3, PCDHGA4, PCDHGA5, PCDHGA6, PCDHGA7, PCDHGA8, PCDHGA9, PCDHGB1, PCDHGB2,
PCDHGB3, PCDHGB4, PCDHGB5, PCDHGB6, PCDHGB7, PCDHGC3, PCDHGC4, PCDHGC5, PCF11, PDE3A, PDE4DIP, PDGFA, PDP2, PDS5A, PDZD2, PDZD8, PEA15, PEG10, PEG3, PELI1, PER2, PERP, PEX5L, PFAS, PFDN1,
PGAP2, PGM2L1, PGR, PGRMC1, PHC3, PHF12, PHF13, PHF20, PHF20L1, PHF3, PHF6, PHIP, PHLDA1, PHLDA2, PI15, PI4K2B, PIGA, PIGK, PIK3C2A, PIK3R1, PIP5K1C, PITPNB, PITPNM2, PJA2, PKD2,
PKP2, PLAG1, PLAGL1, PLCL1, PLEKHA2, PLEKHA3, PLEKHF2, PLP2, PLPPR4, PLXNC1, PMEPA1, PMP22, PNMA1, PNMA2, PNN, PNRC1, PNRC2, PODXL, POFUT1, POGLUT3, POU2F1, PPFIA1, PPHLN1, PPIF, PPIG,
PPP1CB, PPP1CC, PPP1R12A, PPP1R15B, PPP2R2A, PPP3CB, PPP3R1, PPP4R1, PPP6R1, PRDM1, PRELID3B, PREX2, PRICKLE2, PRKACB, PRKAR1A, PRKAR2A, PRKAR2B, PRKCB, PRKCE, PRKD3, PRLR, PRMT3, PROX1, PRRG1, PRRG4,
PRSS23, PRTG, PSD3, PSIP1, PSMA3, PSMB6, PSME4, PTAR1, PTBP1, PTBP3, PTGS2, PTP4A1, PTPN11, PTPN3, PTPRB, PTTG1IP, PUM1, PUM2, PURA, PURB, PVR, PYGO2, QDPR, QKI, RAB10,
RAB13, RAB21, RAB22A, RAB23, RAB28, RAB2A, RAB3GAP1, RAB3IP, RAB8B, RAB9B, RABGAP1, RAD1, RAD23B, RAD50, RAI14, RALA, RALGPS2, RANBP9, RAP2B, RAP2C, RAPGEF6, RAPH1, RARG, RB1, RB1CC1,
RBAK, RBBP5, RBFOX1, RBFOX2, RBL2, RBM12, RBM12B, RBM24, RBM25, RBM47, RBM7, RBM8A, RBMS1, RBMS2, RBPJ, RBPMS2, RC3H2, RCAN2, RCOR1, RDH10, REEP4, REST, RETREG1, REV1, REV3L,
RFFL, RFX7, RGMB, RGS3, RGS4, RGS5, RHOBTB3, RIC3, RIF1, RIMOC1, RMND5A, RND3, RNF145, RNF220, RNF38, RNF4, RNMT, ROCK1, RORA, RPA1, RPL30, RPL37, RPLP0, RPRD1A, RPS6KB1,
RREB1, RRM1, RRN3, RSF1, RTCB, RTN3, RTN4, RUNX1, RUSC1, SACS, SAMD4A, SAMHD1, SAMSN1, SATB1, SAV1, SBDS, SC5D, SCAF11, SCAF8, SCARB2, SCD, SCN1A, SCOC, SCRN1, SCYL2,
SDAD1, SEC16A, SEC23A, SEC31A, SECISBP2L, SEMA3C, SEMA3F, SEMA6A, SEPHS2, SEPTIN2, SEPTIN8, SERBP1, SERINC1, SERP1, SERPINB2, SERPINE2, SERTAD2, SERTM1, SESN3, SETD7, SFRP2, SFXN1, SGCB, SGPL1, SGSH,
SGTB, SH2B3, SH3BGRL, SH3BP2, SH3D19, SH3GLB1, SH3PXD2A, SH3RF3, SHANK2, SHC1, SHISAL1, SHPRH, SIAH1, SIK3, SIKE1, SIM2, SIN3A, SIPA1L3, SIRPA, SIX4, SKAP2, SKI, SKIDA1, SLBP, SLC16A1,
SLC17A5, SLC19A2, SLC1A1, SLC25A24, SLC25A25, SLC25A3, SLC25A37, SLC26A2, SLC29A2, SLC2A1, SLC30A4, SLC30A5, SLC30A7, SLC30A9, SLC33A1, SLC35B4, SLC35D2, SLC35E3, SLC35F5, SLC38A1, SLC38A2, SLC39A14, SLC40A1, SLC44A1, SLC4A7,
SLC5A3, SLC60A2, SLC6A15, SLC6A6, SLC7A1, SLC7A11, SLC7A14, SLC7A2, SLC7A5, SLC7A6, SLC8A1, SLC9A6, SLCO1A2, SLITRK4, SLMAP, SMAD4, SMAD5, SMAD7, SMAP1, SMARCAD1, SMC1A, SMC5, SMCHD1, SMIM14, SMS,
SNAPC5, SNRK, SNTB2, SNX1, SNX16, SNX9, SOCS4, SOD2, SORBS1, SORBS2, SORL1, SOWAHA, SOWAHC, SOX2, SOX6, SP3, SPAG9, SPARC, SPAST, SPG21, SPHKAP, SPIN4, SPOPL, SPRY1, SPRY2,
SPTLC2, SQLE, SRD5A1, SRD5A3, SREBF1, SREK1, SREK1IP1, SRP9, SRSF1, SRSF11, SRSF12, SRSF3, SRSF4, SRSF7, SS18L1, SSBP2, SSH2, SSR1, SSX2IP, ST6GAL1, STAC, STAT5B, STAU1, STEAP2, STEAP3,
STK24, STK32B, STK38, STK39, STK4, STOM, STON1, STX2, STX3, STYX, SUCO, SUMF2, SUMO3, SUN2, SURF4, SUZ12, SWAP70, SYAP1, SYN2, SYNCRIP, SYNE1, SYNJ1, SYNJ2BP, SYNRG, SYPL1,
SYT11, SYTL4, TAB2, TACC1, TAF7, TAGAP, TAOK1, TAOK3, TAX1BP1, TBC1D20, TBC1D5, TBL1XR1, TCEA1, TCEAL1, TCEAL7, TCF12, TCF4, TCF7L2, TCP1, TDP2, TEAD1, TENT4B, TENT5A, TENT5C, TET1,
TFRC, TGFBR2, TGFBR3, THBD, THOC7, THUMPD1, THUMPD3, TIA1, TIMELESS, TIMP2, TIMP3, TJP1, TLCD3A, TLCD4, TLNRD1, TMCC1, TMED5, TMEM106B, TMEM123, TMEM131, TMEM167A, TMEM178B, TMEM203, TMEM230, TMEM245,
TMEM255A, TMEM267, TMEM38B, TMEM39A, TMEM59, TMEM64, TMEM97, TMF1, TMOD2, TMX3, TNFRSF21, TNFRSF8, TNKS2, TNPO1, TNRC6A, TNRC6B, TOB2, TOGARAM1, TOMM20, TOMM70, TOP1, TOP2A, TOR1AIP1, TP53INP1, TPM3,
TPP2, TPPP, TRAF3, TRAM2, TRIAP1, TRIM2, TRIM22, TRIM4, TRIM52, TRIP11, TRIP13, TRIQK, TRPS1, TSC1, TSKU, TSPAN13, TSPAN17, TSPYL4, TTBK2, TTC38, TTN, TUBA4A, TUBGCP2, TULP4, TWF1,
TWIST1, TXNDC5, TXNIP, TYW5, U2SURP, UACA, UAP1, UAP1L1, UBA6, UBAC2, UBE2A, UBE2D3, UBE2G1, UBE2H, UBE2K, UBE2M, UBE2R2, UBE2V2, UBE2Z, UBE3B, UBE4A, UBN2, UBR1, UBXN4, UFL1,
UNC13C, UNC50, UNKL, UPF1, UQCRFS1, USO1, USP31, USP32, USP36, USP37, USP46, USP47, USP7, USP9X, UTRN, UVRAG, VCL, VCP, VCPIP1, VEGFC, VEZF1, VGLL4, VLDLR, VMA21, VOPP1,
VPS13A, VPS13B, VPS26A, VPS36, VTI1B, WAPL, WDR26, WDR36, WDR48, WDR82, WNT5A, WSB2, WTAP, WWC2, WWTR1, XIAP, XPO1, XPO4, XPO6, YAP1, YEATS4, YIPF4, YIPF5, YIPF6, YME1L1,
YTHDC1, YTHDF2, YTHDF3, ZBTB10, ZBTB11, ZBTB18, ZBTB2, ZBTB20, ZBTB33, ZBTB34, ZBTB38, ZBTB4, ZBTB5, ZC3H13, ZC3H15, ZC3H4, ZCCHC10, ZCCHC14, ZDHHC17, ZDHHC21, ZDHHC3, ZDHHC7, ZEB2, ZFAND5, ZFHX3,
ZFP36L1, ZFPM2, ZFY, ZIC5, ZKSCAN1, ZKSCAN8, ZMIZ1, ZMYM1, ZMYM2, ZMYM4, ZMYND11, ZNF107, ZNF117, ZNF12, ZNF141, ZNF200, ZNF226, ZNF236, ZNF264, ZNF267, ZNF28, ZNF337, ZNF367, ZNF410, ZNF431,
ZNF445, ZNF451, ZNF468, ZNF512B, ZNF516, ZNF525, ZNF526, ZNF606, ZNF614, ZNF620, ZNF626, ZNF660, ZNF680, ZNF697, ZNF701, ZNF703, ZNF704, ZNF706, ZNF711, ZNF714, ZNF768, ZNF783, ZNF786, ZNF792, ZNF808,
ZNF813, ZNF85, ZNFX1, ZNRF3, ZSCAN25, ZSWIM6, ZYG11B
